Organism: Homo sapiens
Source: miEAA, HMDD precursor

microRNAs (3):
- hsa-mir-503
- hsa-mir-638
- hsa-mir-744

microRNA set: Chikungunya Virus Infection
